Apparent mineralocorticoid excess
Homo sapiens, DisGeNET, all sources

UMLS: C3887949
Class: Disease or Syndrome

Score 0.3 or more (2):
- HSD11B2 (hydroxysteroid 11-beta dehydrogenase 2)
- PRKAR1A (protein kinase cAMP-dependent type I regulatory subunit alpha)

Score 0.1 to 0.3 (2):
REN, RNU1-4

Score below 0.1, mostly text-mined (19):
- NR3C2 (nuclear receptor subfamily 3 group C member 2)
- AKT1 (AKT serine/threonine kinase 1)
- CEBPA (CCAAT enhancer binding protein alpha)
- NR3C1 (nuclear receptor subfamily 3 group C member 1)
- HRAS (HRas proto-oncogene, GTPase)
- HSD11B1 (hydroxysteroid 11-beta dehydrogenase 1)
- MYB (MYB proto-oncogene, transcription factor)
- PIK3CA (phosphatidylinositol-4,5-bisphosphate 3-kinase catalytic subunit alpha)
- PLAG1 (PLAG1 zinc finger)
- POMC (proopiomelanocortin)
- TP53 (tumor protein p53)
- VEGFA (vascular endothelial growth factor A)
- HMGA2 (high mobility group AT-hook 2)
- CHST3 (carbohydrate sulfotransferase 3)
- WNK1 (WNK lysine deficient protein kinase 1)
- WNK4 (WNK lysine deficient protein kinase 4)
- KNSTRN (kinetochore localized astrin (SPAG5) binding protein)
- MIR192 (microRNA 192)
- MIR204 (microRNA 204)
